gall bladder
Homo sapiens, Enrichr library Tissue Protein Expression from ProteomicsDB

Set type: proteins with high abundance in a cell line or tissue by mass spectrometry
Resource: https://www.proteomicsdb.org/

Genes (301):
AADAC, AADAT, ABCA13, ABCA6, ABCB10, ABCB8, ABCC11, ABITRAM, ACOT4, ACSM1, ACSM5, ADAM20, ADCK5, ADCY8, ADIPOR1, AHCTF1, AIPL1, AKR1C1, AKR1C4, AKR7L, AMDHD1, AMZ1, ANKRD35, ANKRD42, AQP11,
ARHGAP24, ARHGAP33, ARHGEF40, ARRDC5, ARSD, ARSL, ASGR1, ASGR2, ASPG, ASXL2, ATAD3C, ATP10B, BAAT, BCO2, BECN1, BNIP3, BOK, C18orf32, C1orf53, C2orf72, C6orf132, C9orf40, CA14, CA5A, CABP1,
CAPN11, CASP5, CBS, CCDC141, CCDC167, CDK20, CENPB, CENPS, CES3, CHST2, CHST9, CIDEB, CIRSR, CLEC16A, CLEC4M, CLGN, CLPX, CNTROB, COLEC10, CTAGE9, CTSW, CYP1A1, CYP1A2, CYP2A6, CYP2B6,
CYP2C19, CYP2C8, CYP2C9, CYP2E1, CYP2J2, CYP3A4, CYP3A5, CYP4A11, CYP4F11, CYP4F12, CYP4F2, CYP4F3, CYP8B1, DAAM2, DCAF11, DCAF12L2, DCC, DHH, DHX33, DIO1, DIP2C, DMPK, DNAH10, DOCK4, DOK3,
DSCAM, EFNB2, ENTPD8, EPHX3, EPOP, EPYC, ESRRB, EXPH5, EZH1, FAM169BP, FBXO28, FBXO39, FER1L5, FHAD1, FILIP1, FRRS1, G6PC1, GABBR2, GAPDHS, GAS2, GATA4, GJA4, GK5, GLS2, GLUD2,
GNB5, GPAM, GRID2IP, GRM5, HAL, HAO1, HES4, HPN, HPS1, HSD17B14, HSD3B7, IFT54, IGF2BP1, INPP5F, ITPRID1, KAT7, KCNH4, KDR, KIF7, KRIT1, LCA5L, LENG9, LIME1, LMF1, LMTK3,
LRCH3, LRP1B, LRRC17, LRRC36, LVRN, MAP3K9, MARCO, MARS2, MASP1, MBTD1, MED31, METAP1D, MMACHC, MSGN1, MT1G, MT1X, MT2A, MYH15, NAGS, NALCN, NAT2, NDUFAF1, NDUFAF8, NDUFB2, NKPD1,
NMU, NOCT, NPHP1, NPY, NSD2, NSUN7, OCLM, ODAD4, OMG, OSBP2, OTOF, OVCH2, PAQR8, PATJ, PCGF6, PDX1, PEX11A, PEX11G, PFKFB1, PHKG2, PHLPP1, PHRF1, PID1, PIK3C2B, PLCH2,
POLR3D, PPP1R10, PPP1R3B, QRICH2, R3HDML, RAB11FIP2, RASSF10, RGS18, RHBDD1, RNF5, ROBO3, ROS1, RPL26L1, RSAD1, SDS, SEC14L4, SEMA5B, SGK1, SHCBP1L, SIDT2, SIK3, SLC13A5, SLC16A2, SLC19A2, SLC25A16,
SLC25A18, SLC25A44, SLC27A5, SLC2A8, SLC38A3, SLC39A14, SLC43A1, SLC66A2, SLC9A2, SLCO1B1, SLCO1B3, SLCO1B7, SLCO2B1, SMC6, SPOPL, SPTBN5, STAB2, STXBP4, SULT1A2, SULT1C3, SULT1E1, SULT4A1, SYNJ2, TAS2R60, TASOR,
TBC1D30, TEKT2, TFR2, TGIF1, THNSL2, THSD1, TMEM143, TMEM167B, TMEM176B, TMEM238, TMEM82, TMPRSS6, TRAF6, TRIB1, TRIM67, TRPM3, TSNAXIP1, TSSK4, TTC21A, TTC36, TTPA, TTPAL, TTYH1, TXNRD3, TYRO3,
UGT1A1, UGT1A3, UGT1A4, UGT1A6, UGT1A7, UGT2B10, UGT2B15, UGT2B17, UGT2B4, UHRF2, UPB1, UROC1, WDHD1, WDR19, WNT10B, ZC3H7A, ZEB1, ZFPM1, ZNF195, ZNF3, ZNF516, ZNF565, ZNF703, ZNF777, ZNF808,
ZNF816
